Microphthalmos Co-Occurrent With Congenital Ocular Coloboma
Homo sapiens, Harmonizome dataset DisGeNET Gene-Disease Associations

Link: https://www.disgenet.org/browser/0/1/0/C4255043
Set type: disease
Association: gene-disease associations curated from genetic association studies
Measurement: genetic association by data aggregation from genome-wide association and other genetic association studies

Genes (9):
HMGB3, TENM1, SOX2, C12orf57, VSX2, OTX2, TENM3, RAX, FAT1
